# U12 snRNA binding (GO:0030626)

Organism: Homo sapiens
Source: miEAA, GO Annotations indirect mature

microRNAs (87):
hsa-miR-106a-5p, hsa-miR-106b-5p, hsa-miR-1234-3p, hsa-miR-124-5p, hsa-miR-138-1-3p, hsa-miR-138-2-3p, hsa-miR-150-5p, hsa-miR-17-5p, hsa-miR-186-3p, hsa-miR-192-5p, hsa-miR-197-3p, hsa-miR-205-3p, hsa-miR-20a-5p, hsa-miR-20b-5p, hsa-miR-26b-5p, hsa-miR-302a-3p, hsa-miR-302b-3p, hsa-miR-302c-3p, hsa-miR-302d-3p, hsa-miR-302e, hsa-miR-3124-3p, hsa-miR-3156-3p, hsa-miR-329-3p, hsa-miR-3613-5p, hsa-miR-362-3p,
hsa-miR-372-3p, hsa-miR-373-3p, hsa-miR-3941, hsa-miR-412-3p, hsa-miR-4255, hsa-miR-4279, hsa-miR-4282, hsa-miR-4301, hsa-miR-4438, hsa-miR-4639-3p, hsa-miR-4659a-3p, hsa-miR-4659b-3p, hsa-miR-466, hsa-miR-4665-3p, hsa-miR-4672, hsa-miR-4707-5p, hsa-miR-4731-5p, hsa-miR-4760-3p, hsa-miR-4793-5p, hsa-miR-5000-5p, hsa-miR-5003-3p, hsa-miR-5009-5p, hsa-miR-501-5p, hsa-miR-5089-5p, hsa-miR-511-3p,
hsa-miR-512-3p, hsa-miR-5196-3p, hsa-miR-519d-3p, hsa-miR-520a-3p, hsa-miR-520b-3p, hsa-miR-520c-3p, hsa-miR-520d-3p, hsa-miR-520e-3p, hsa-miR-520g-3p, hsa-miR-520h, hsa-miR-526b-3p, hsa-miR-532-3p, hsa-miR-545-5p, hsa-miR-5589-5p, hsa-miR-5696, hsa-miR-579-3p, hsa-miR-592, hsa-miR-597-5p, hsa-miR-603, hsa-miR-619-5p, hsa-miR-627-3p, hsa-miR-629-3p, hsa-miR-6504-3p, hsa-miR-6506-5p, hsa-miR-664b-3p,
hsa-miR-6749-3p, hsa-miR-6754-3p, hsa-miR-6778-3p, hsa-miR-6794-3p, hsa-miR-6837-3p, hsa-miR-6875-3p, hsa-miR-7107-5p, hsa-miR-7108-3p, hsa-miR-7151-3p, hsa-miR-8058, hsa-miR-8485, hsa-miR-93-5p
